# ZNF93

Organism: Homo sapiens
Source: miEAA, NPInter mature

microRNAs (15):
hsa-miR-346, hsa-miR-103a-2-5p, hsa-miR-142-3p, hsa-miR-16-1-3p, hsa-miR-424-5p, hsa-miR-497-3p, hsa-miR-503-3p, hsa-miR-323a-3p, hsa-miR-15b-5p, hsa-miR-195-3p, hsa-miR-300, hsa-miR-379-3p, hsa-miR-219a-5p, hsa-miR-299-3p, hsa-miR-381-3p
